Organism: Dictyostelium discoideum
Source: Gene Ontology annotations
Aspect: cellular component
Evidence codes: IBA biological aspect of ancestor

Genes annotated directly: part of, IBA (4):
- aspS1 (aspartate-tRNA ligase)
- proS (proline-tRNA ligase)
- metS (methionine-tRNA ligase)
- aspS2 (aspartate-tRNA ligase)

GO term: aminoacyl-tRNA synthetase multienzyme complex
A multienzyme complex found in all multicellular eukaryotes composed of eight proteins with aminoacyl-tRNA synthetase activities (abbreviated as: ArgRS, AspRS, GluProRS, GlnRS, IleRS, LeuRS, LysRS, MetRS where RS is the enzyme, preceded by the amino acid it uses as a substrate) as well as three non-synthetase proteins (p43, p38, and p18) with diverse functions. Several of these subunits are known dimers, so the total polypeptide count in the multisynthetase complex is at least fifteen. All of the enzymes in this assembly catalyze the same reaction, the covalent attachment of an amino acid to either the 2'- or 3'-hydroxyl of the 3'-terminal adenosine of tRNA, but using different substrates.
Identifier: GO:0017101
Synonyms: aminoacyl-tRNA synthetase complex; multisynthetase complex
Parent terms: is a intracellular protein-containing complex; is a catalytic complex
